# decreased rib number

Organism: Mus musculus (genes given as human orthologs)
Source: Harmonizome dataset MPO Gene-Phenotype Associations
Set type: phenotype
Association: gene-phenotype associations from phenotyping studies of knockout mice
Measurement: association by various assays depending on phenotype

A developmental anomaly with absence of one or more ribs. (Human Phenotype Ontology, HP_0000921)

Genes (41):
- HOXC10 (homeobox C10)
- TCF15 (transcription factor 15)
- MLLT3 (MLLT3 super elongation complex subunit)
- ZIC3 (Zic family zinc finger 3)
- PSEN1 (presenilin 1)
- EN1 (engrailed homeobox 1)
- NACC1 (nucleus accumbens associated 1)
- LFNG (LFNG O-fucosylpeptide 3-beta-N-acetylglucosaminyltransferase)
- PSIP1 (PC4 and SRSF1 interacting protein 1)
- TERT (telomerase reverse transcriptase)
- BMPER (BMP binding endothelial regulator)
- PTCH1 (patched 1)
- MAP3K4 (mitogen-activated protein kinase kinase kinase 4)
- HOXB7 (homeobox B7)
- NDC1 (NDC1 transmembrane nucleoporin)
- DLL3 (delta like canonical Notch ligand 3)
- FOXC2 (forkhead box C2)
- MDFI (MyoD family inhibitor)
- KMT2A (lysine methyltransferase 2A)
- BMP4 (bone morphogenetic protein 4)
- PPP5C (protein phosphatase 5 catalytic subunit)
- MSGN1 (mesogenin 1)
- WDR35 (WD repeat domain 35)
- BMP5 (bone morphogenetic protein 5)
- PDS5B (PDS5 cohesin associated factor B)
- SLC25A30 (solute carrier family 25 member 30)
- FST (follistatin)
- HOXA11 (homeobox A11)
- BMPR2 (bone morphogenetic protein receptor type 2)
- HOXB6 (homeobox B6)
- UNCX (UNC homeobox)
- SHH (sonic hedgehog signaling molecule)
- ZC3HC1 (zinc finger C3HC-type containing 1)
- CBX2 (chromobox 2)
- WFIKKN1 (WAP, follistatin/kazal, immunoglobulin, kunitz and netrin domain containing 1)
- HES7 (hes family bHLH transcription factor 7)
- VANGL2 (VANGL planar cell polarity protein 2)
- AXIN1 (axin 1)
- BMP7 (bone morphogenetic protein 7)
- RIPPLY2 (ripply transcriptional repressor 2)
- CDX1 (caudal type homeobox 1)

Link: http://www.informatics.jax.org/searches/Phat.cgi?id=MP:0003345
